Structure: intestine wall
Species: Mus musculus
Database: Alliance of Genome Resources curated wild-type expression
Identifier: EMAPA:35444
Synonyms: bowel wall
Parent terms: part of intestine
Child terms with annotated genes: intestine mucosa (248); intestine smooth muscle (184); large intestine wall (95); small intestine wall (197)
Aspect: anatomical structure
Further genes annotated only to more specific terms: 403

Genes expressed here (17):
- Tgfbr1 (transforming growth factor, beta receptor I): (TS22, RNA in situ) PMID:29031500
- Itga2 (integrin alpha 2): (TS27, RNA in situ) PMID:7521231; (TS27, immunohistochemistry) PMID:7521231
- Ret (ret proto-oncogene): (TS21, RNA in situ) PMID:9448325
- Atp2b4 (ATPase, Ca++ transporting, plasma membrane 4): (TS26, RNA in situ) PMID:10434059
- Tgm2 (transglutaminase 2, C polypeptide): (TS27, immunohistochemistry) PMID:23896968; (TS26, immunohistochemistry) PMID:23896968; 1 more
- Bmpr2 (bone morphogenetic protein receptor type 2): (TS24, RNA in situ) PMID:9303341
- Fgfr2 (fibroblast growth factor receptor 2): (TS22, RNA in situ) PMID:29031500
- P2rx3 (purinergic receptor P2X, ligand-gated ion channel, 3): (TS22, immunohistochemistry) PMID:12351197
- Arnt2 (aryl hydrocarbon receptor nuclear translocator 2): (TS27, RNA in situ) PMID:12502753
- Foxf1 (forkhead box F1): (TS28, RNA in situ) PMID:9486531
- Krit1 (KRIT1, ankyrin repeat containing): (TS28, RNA in situ) PMID:12204286
- Gfra3 (glial cell line derived neurotrophic factor family receptor alpha 3): (TS21, RNA in situ) PMID:9448325
- Nrtn (neurturin): (TS21, RNA in situ) PMID:9448325
- Gclc (glutamate-cysteine ligase, catalytic subunit): (TS24, RNA in situ) PMID:11933164
- Nfil3 (nuclear factor, interleukin 3, regulated): (TS28, knock-in reporter) PMID:19995955
- Tgfbr2 (transforming growth factor, beta receptor II): (TS22, RNA in situ) PMID:29031500
- Gdnf (glial cell line derived neurotrophic factor): (TS21, RNA in situ) PMID:9448325
